trimethylaminuria
Rattus norvegicus, Rat Genome Database disease ontology annotations

An inherited metabolic disorder characterized by the inability to break down trimethylamine and has material basis in homozygous or compound heterozygous mutation in the gene encoding flavin-containing monooxygenase-3 on chromosome 1q24.

Identifier: DOID:0080361
Synonyms: fish malodor syndrome; fish odor syndrome; FMO3-related disorder; FMO3-RELATED DISORDERS; stale fish syndrome; TMAU
Parent terms: is a autosomal recessive disease; is a inherited metabolic disorder
Evidence codes: ISO sequence orthology

Genes annotated directly (2):
- Fmo3 (flavin containing dimethylaniline monoxygenase 3): ISO from OMIM; ISO from ClinVar PMID:10338091; ISO from CTD PMID:12214664
- Fmo4 (flavin containing dimethylaniline monoxygenase 4): ISO from ClinVar PMID:25741868
